Organism: Danio rerio
Source: FishEnrichr library GO Biological Process 2018
Set type: genes annotated to a Gene Ontology biological process

Genes (31):
aanat1 aanat2 bmal2 cry1a dlat dtl ercc2 ercc3 gnat1 gpr88 opn1mw3 opn1mw4 opn3 opn4 opn4a opn4b opn5 opn8b opn8c opn9 per2 per3 prok2 rad18 rgra
rlbp1a si:dkey-9i23 tmtops3a tmtops3b uvssa wee1

Gene list: opn1mw2
